arrhythmogenic biventricular cardiomyopathy
Xenopus tropicalis, Alliance of Genome Resources disease annotations

An intrinsic cardiomyopathy characterized by hypokinetic, non-dilated, fibrotic or fibrofatty replacement in both the left and right ventricular myocardium, with ventricular arrhythmias with left and right bundle branch block patterns.

Identifier: DOID:0070535
Synonyms: biventricular ACM
Parent terms: is a intrinsic cardiomyopathy
Evidence codes: IEA electronic annotation

Associated genes (1):
- pln (phospholamban): implicated via orthology, IEA based on pln1 (Dre)
